RNA phosphodiester bond hydrolysis, endonucleolytic
Homo sapiens, Harmonizome dataset GO Biological Process Annotations 2023

The chemical reactions and pathways involving the hydrolysis of internal 3',5'-phosphodiester bonds in one or two strands of ribonucleotides. (Gene Ontology, GO_0090502)

Link: http://amigo.geneontology.org/amigo/term/GO_0090502
Set type: biological process
Association: gene-biological process associations from curated gene annotations
Measurement: association by literature curation

Genes (15):
- DICER1 (dicer 1, ribonuclease III)
- KHNYN (KH and NYN domain containing)
- LACTB2 (lactamase beta 2)
- NUDT16 (nudix hydrolase 16)
- NYNRIN (NYN domain and retroviral integrase containing)
- POP1 (POP1 ribonuclease P/MRP subunit)
- POP7 (POP7 ribonuclease P/MRP subunit)
- RNASEH1 (ribonuclease H1)
- RPP30 (ribonuclease P/MRP subunit p30)
- RPP40 (ribonuclease P/MRP subunit p40)
- SLFN14 (schlafen family member 14)
- ZC3H12A (zinc finger CCCH-type containing 12A)
- ZC3H12B (zinc finger CCCH-type containing 12B)
- ZC3H12C (zinc finger CCCH-type containing 12C)
- ZC3H12D (zinc finger CCCH-type containing 12D)
